retinal dehydrogenase (NAD+) activity
Mus musculus, Gene Ontology annotations

Catalysis of the reaction: retinal + NAD+ + H2O = retinoate + NADH. Acts on both 11-trans and 13-cis forms of retinal.

Identifier: GO:0001758
Parent terms: is a aldehyde dehydrogenase (NAD+) activity
Aspect: molecular function
Evidence codes: IBA biological aspect of ancestor; IDA direct assay; IEA electronic annotation; ISO sequence orthology; ISS sequence or structural similarity

Genes annotated directly (9):
- Akr1b1 (aldo-keto reductase family 1 member B): enables, ISS; IEA; ISO
- Aldh1a1 (aldehyde dehydrogenase family 1, subfamily A1): enables, IEA; ISS; ISO
- Aldh1a2 (aldehyde dehydrogenase family 1, subfamily A2): enables, IDA PMID:8797830; IEA; ISO
- Aldh1a3 (aldehyde dehydrogenase family 1, subfamily A3): enables, IEA; ISS; ISO
- Aldh1b1 (aldehyde dehydrogenase 1 family, member B1): enables, IEA; ISO
- Aldh2 (aldehyde dehydrogenase 2, mitochondrial): enables, IDA PMID:8058062; IEA
- Aldh8a1 (aldehyde dehydrogenase 8 family, member A1): enables, IDA PMID:12519776; ISS; IBA; IEA; 1 more
- Dhrs4 (dehydrogenase/reductase 4): enables, IDA PMID:12680773
- Hsd17b13 (hydroxysteroid (17-beta) dehydrogenase 13): enables, IEA

Genes annotated directly: enables, ISO (12):
- Akr1b10 (aldo-keto reductase family 1, member B10)
- Akr1b7 (aldo-keto reductase family 1, member B7)
- Akr1b8 (aldo-keto reductase family 1, member B8)
- Akr1c12 (aldo-keto reductase family 1, member C12)
- Akr1c13 (aldo-keto reductase family 1, member C13)
- Akr1c14 (aldo-keto reductase family 1, member C14)
- Akr1c18 (aldo-keto reductase family 1, member C18)
- Akr1c19 (aldo-keto reductase family 1, member C19)
- Akr1c20 (aldo-keto reductase family 1, member C20)
- Akr1c21 (aldo-keto reductase family 1, member C21)
- Akr1c6 (aldo-keto reductase family 1, member C6)
- Akr1cl (aldo-keto reductase family 1, member C-like)
